# QUINOXALINE-2-CARBOXYLIC ACID

Organism: Homo sapiens
Source: DGIdb

Targets (5):
- ALDH1A1 (aldehyde dehydrogenase 1 family member A1): DTC
- ALOX15 (arachidonate 15-lipoxygenase): DTC
- HSD17B10 (hydroxysteroid 17-beta dehydrogenase 10): DTC
- KDM4A (lysine demethylase 4A): DTC
- PLK1 (polo like kinase 1): DTC
